# Heart Block

Organism: Homo sapiens
Source: Enrichr library GeDiPNet 2023
Set type: genes associated with a disease
Resource: http://gedipnet.bicnirrh.res.in/

Genes (25):
- MT-TF (mitochondrially encoded tRNA phenylalanine)
- MT-ND6 (mitochondrially encoded NADH dehydrogenase 6)
- BTNL2 (butyrophilin like 2)
- LMNA (lamin A/C)
- MT-TL1 (mitochondrially encoded tRNA leucine 1 (UUA/G))
- MT-ND1 (mitochondrially encoded NADH dehydrogenase 1)
- MT-ND4 (mitochondrially encoded NADH dehydrogenase 4)
- SCN10A (sodium voltage-gated channel alpha subunit 10)
- MT-TQ (mitochondrially encoded tRNA glutamine)
- MYBPC3 (myosin binding protein C3)
- MT-TS2 (mitochondrially encoded tRNA serine 2 (AGU/C))
- MT-ND5 (mitochondrially encoded NADH dehydrogenase 5)
- KCNJ5 (potassium inwardly rectifying channel subfamily J member 5)
- MT-TS1 (mitochondrially encoded tRNA serine 1 (UCN))
- CACNA1D (calcium voltage-gated channel subunit alpha1 D)
- HLA-DRB1 (major histocompatibility complex, class II, DR beta 1)
- LDB3 (LIM domain binding 3)
- MT-CO3 (mitochondrially encoded cytochrome c oxidase III)
- MT-CO1 (mitochondrially encoded cytochrome c oxidase I)
- RMRP (RNA component of mitochondrial RNA processing endoribonuclease)
- PEX7 (peroxisomal biogenesis factor 7)
- MT-TW (mitochondrially encoded tRNA tryptophan)
- MT-TH (mitochondrially encoded tRNA histidine)
- MT-CO2 (mitochondrially encoded cytochrome c oxidase II)
- PHYH (phytanoyl-CoA 2-hydroxylase)
